# interkinetic nuclear migration

Organism: Homo sapiens
Source: Harmonizome dataset GO Biological Process Annotations 2015
Set type: biological process

The movement of the nucleus of the ventricular zone cell between the apical and the basal zone surfaces. Mitosis occurs when the nucleus is near the apical surface, that is, the lumen of the ventricle. (Gene Ontology, GO_0022027)

Genes (9):
TACC3, DOCK7, TACC1, TACC2, PAX6, HOOK3, HHEX, CEP120, PCM1

Link: http://amigo.geneontology.org/amigo/term/GO:0022027
